Organism: Homo sapiens
Source: DGIdb

Targets (6):
- ADRA1A (adrenoceptor alpha 1A): PharmGKB
- APCDD1 (APC down-regulated 1): PharmGKB
- CYP3A5 (cytochrome P450 family 3 subfamily A member 5): PharmGKB
- NOS1AP (nitric oxide synthase 1 adaptor protein): PharmGKB
- NUMA1 (nuclear mitotic apparatus protein 1): PharmGKB
- RYR3 (ryanodine receptor 3): PharmGKB

Compound: Dihydropyridine derivatives
